Clostridium cellulovorans 743B: curated Gene Ontology annotations
Source: UniProt-GOA
Evidence codes: EXP inferred from experiment

beta-galactosidase activity (molecular function, GO:0004565)
- bgaA (Beta-galactosidase BgaA): enables, EXP PMID:12446636
